# sterol metabolic process

Organism: Homo sapiens
Source: miEAA, miRPathDB GO Biological process mature

microRNAs (8):
hsa-miR-92a-3p, hsa-miR-223-3p, hsa-miR-33a-5p, hsa-miR-128-3p, hsa-miR-3120-3p, hsa-miR-335-5p, hsa-miR-27a-3p, hsa-miR-29b-3p
